spliceosomal complex disassembly (GO:0000390)
Mus musculus, miEAA, GO Annotations indirect mature

microRNAs (5):
- mmu-miR-3104-3p
- mmu-miR-328-3p
- mmu-miR-3064-5p
- mmu-miR-1896
- mmu-miR-3085-3p
